# decision

Organism: Homo sapiens
Source: Harmonizome dataset GeneRIF Biological Term Annotations
Set type: biological term
Association: gene-biological term associations from literature-supported statements describing functions of genes
Measurement: association by literature curation

Genes (66):
- ABL2 (ABL proto-oncogene 2, non-receptor tyrosine kinase)
- AKT1 (AKT serine/threonine kinase 1)
- ATM (ATM serine/threonine kinase)
- BDNF (brain derived neurotrophic factor)
- BRAF (B-Raf proto-oncogene, serine/threonine kinase)
- BRCA1 (BRCA1 DNA repair associated)
- BRCA2 (BRCA2 DNA repair associated)
- CARD11 (caspase recruitment domain family member 11)
- CASR (calcium sensing receptor)
- CBFB (core-binding factor subunit beta)
- CBX3 (chromobox 3)
- CCNB1 (cyclin B1)
- CDH2 (cadherin 2)
- CDKN1B (cyclin dependent kinase inhibitor 1B)
- CEACAM7 (CEA cell adhesion molecule 7)
- CFTR (CF transmembrane conductance regulator)
- CNR1 (cannabinoid receptor 1)
- COMT (catechol-O-methyltransferase)
- DRD2 (dopamine receptor D2)
- E2F1 (E2F transcription factor 1)
- ERBB2 (erb-b2 receptor tyrosine kinase 2)
- ERCC1 (ERCC excision repair 1, endonuclease non-catalytic subunit)
- FOXP3 (forkhead box P3)
- GSK3B (glycogen synthase kinase 3 beta)
- HLA-B (major histocompatibility complex, class I, B)
- HOPX (HOP homeobox)
- HSP90AA1 (heat shock protein 90 alpha family class A member 1)
- HTR1A (5-hydroxytryptamine receptor 1A)
- IL1A (interleukin 1 alpha)
- IL6 (interleukin 6)
- KAT5 (lysine acetyltransferase 5)
- KAT6A (lysine acetyltransferase 6A)
- KLF1 (KLF transcription factor 1)
- KLK3 (kallikrein related peptidase 3)
- KMT2A (lysine methyltransferase 2A)
- KRAS (KRas proto-oncogene, GTPase)
- LGMN (legumain)
- LIN28A (lin-28 RNA binding posttranscriptional regulator A)
- MAPK1 (mitogen-activated protein kinase 1)
- MDC1 (mediator of DNA damage checkpoint 1)
- MIR223 (microRNA 223)
- MYH11 (myosin heavy chain 11)
- NEDD4L (NEDD4 like E3 ubiquitin protein ligase)
- NFKB1 (nuclear factor kappa B subunit 1)
- NFKBIA (NFKB inhibitor alpha)
- NFYA (nuclear transcription factor Y subunit alpha)
- PCA3 (prostate cancer associated 3)
- PIK3CA (phosphatidylinositol-4,5-bisphosphate 3-kinase catalytic subunit alpha)
- PIK3CG (phosphatidylinositol-4,5-bisphosphate 3-kinase catalytic subunit gamma)
- PTK2B (protein tyrosine kinase 2 beta)
- RAC1 (Rac family small GTPase 1)
- S100B (S100 calcium binding protein B)
- SCN5A (sodium voltage-gated channel alpha subunit 5)
- SLC6A4 (solute carrier family 6 member 4)
- SNCA (synuclein alpha)
- SRSF2 (serine and arginine rich splicing factor 2)
- STIP1 (stress induced phosphoprotein 1)
- STUB1 (STIP1 homology and U-box containing protein 1)
- TFF1 (trefoil factor 1)
- TGM2 (transglutaminase 2)
- TNF (tumor necrosis factor)
- TNFRSF1A (TNF receptor superfamily member 1A)
- TP53 (tumor protein p53)
- TPH1 (tryptophan hydroxylase 1)
- TPH2 (tryptophan hydroxylase 2)
- WFDC2 (WAP four-disulfide core domain 2)
